Organism: Homo sapiens
Source: PathWhiz, Enrichment Map gene sets

Genes (37):
ADA, ADCY2, ADSL, ADSS2, AK1, AMPD1, APRT, ATAD1, ATIC, DGUOK, ENTPD5, ENTPD8, GART, GDA, GMPR, GMPS, GUCY1A2, GUCY1B1, GUK1, HPRT1, IMPDH1, ITPA, NME6, NT5C2, NUDT2,
NUDT5, PAICS, PDE10A, PDE4D, PFAS, PNP, PPAT, PRPS1L1, RRM1, RRM2, TXN, XDH

Pathway: Xanthinuria Type II
Identifier: PW000489
